GO term: purine nucleoside triphosphate catabolic process
Species: Caenorhabditis elegans
Database: Gene Ontology annotations
Description: The chemical reactions and pathways resulting in the breakdown of purine nucleoside triphosphate, a compound consisting of a purine base linked to a ribose or deoxyribose sugar esterified with triphosphate on the sugar.
Identifier: GO:0009146
Synonyms: purine nucleoside triphosphate breakdown; purine nucleoside triphosphate catabolism; purine nucleoside triphosphate degradation
Parent terms: is a purine nucleoside triphosphate metabolic process; is a nucleoside phosphate catabolic process
Child terms with annotated genes: purine deoxyribonucleoside triphosphate catabolic process (1)
Aspect: biological process
Evidence codes: IBA biological aspect of ancestor

Genes annotated directly (1):
- hap-1 (Inosine triphosphate pyrophosphatase): involved in, IBA

Further genes annotated to more specific terms (1):
- sahd-1 (Deoxynucleoside triphosphate triphosphohydrolase sahd-1)
